Organism: Homo sapiens
Source: Harmonizome dataset Pathway Commons Protein-Protein Interactions
Set type: interacting protein
Association: protein-protein associations from low-throughput or high-throughput protein-protein interaction data
Measurement: association by data aggregation

Genes (16):
- VTA1 (vesicle trafficking 1)
- SETD5 (SET domain containing 5)
- MCM10 (minichromosome maintenance 10 replication initiation factor)
- FXR2 (FMR1 autosomal homolog 2)
- PBXIP1 (PBX homeobox interacting protein 1)
- DVL3 (dishevelled segment polarity protein 3)
- SPOP (speckle type BTB/POZ protein)
- ZNF250 (zinc finger protein 250)
- DVL2 (dishevelled segment polarity protein 2)
- ZCCHC10 (zinc finger CCHC-type containing 10)
- PLOD3 (procollagen-lysine,2-oxoglutarate 5-dioxygenase 3)
- SDCBP2 (syndecan binding protein 2)
- MOAP1 (modulator of apoptosis 1)
- U2AF2 (U2 small nuclear RNA auxiliary factor 2)
- AP2M1 (adaptor related protein complex 2 subunit mu 1)
- DPPA4 (developmental pluripotency associated 4)

Set: DPPA2
developmental pluripotency associated 2.  (NCBI Entrez Gene Database, 151871)
Link: http://www.ncbi.nlm.nih.gov/gene/151871
